neurological speech impairment
Homo sapiens, Harmonizome dataset HPO Gene-Disease Associations

Link: http://compbio.charite.de/hpoweb/showterm?id=HP:0002167
Set type: phenotype
Association: gene-phenotype associations by mapping disease genes to disease phenotypes
Measurement: association by data aggregation

Genes (504):
PRKCG, NPHP1, PPP2R2B, SDCCAG8, EFTUD2, TCOF1, L2HGDH, KAT6B, GMPPB, TUBB4A, CP, HCRT, MEIS2, KIF4A, SOBP, RNF216, COX10, SLC17A5, PPT1, MEF2C, ZFP90, MOG, HSD17B10, ATXN3, LIMK1,
EHMT1, BBS10, ADCY5, PEX7, ELOVL4, SPG7, TREM2, LZTFL1, TWNK, CAMTA1, PLP1, ATM, ANOS1, DCTN1, VPS13B, AP1S2, POLR1C, PNPLA6, CHRNE, SLC30A10, RAPSN, SLC52A3, PLEC, TTBK2, SEPTIN9,
TREX1, WDPCP, RRM2B, ACTB, EZH2, ST3GAL5, ACTG1, SDHA, THAP1, AARS2, MT-TL1, LINS1, MCOLN1, TARDBP, SMARCA2, THPO, TTR, GALT, VPS13A, ELOVL5, TYROBP, HESX1, TAF2, SYNGAP1, FMR1,
CHRND, AAAS, AP4B1, MT-CO2, GATA4, NECTIN1, EEF2, PRRT2, SYT14, MT-ND4, HMGA2, EIF2B1, RAF1, PRICKLE1, MBD5, HBA1, SEMA3E, PIK3R5, SERPINI1, BIN1, FOXI1, FOXP2, SPG21, SLC19A3, PREPL,
SLC6A8, SLC9A6, KISS1R, FGFR3, UFD1, NOTCH2, UQCC2, NTNG1, MPL, KCND3, MT-TS2, HGSNAT, JPH3, PDYN, CEP290, TFAP2A, PSAP, KCNA1, ZNF592, MAPK1, PTPN11, NDUFS4, TRIM37, BBIP1, PTEN,
EIF2B2, WDR45, WASHC5, MAP2K2, GCDH, ATP7B, EIF2B3, FGF8, APTX, MECP2, MANBA, NDUFS3, PAX6, COQ2, GBA2, KCNAB2, ARVCF, HEPACAM, BCS1L, PDE8B, AGA, HYCC1, C19orf12, ATP13A2, TECPR2,
TIMM8A, VAMP1, CTNS, SOX10, UPF3B, ALDH3A2, MATR3, EIF2B4, MTRFR, ZDHHC15, SMC3, MAP2K1, BSCL2, MRE11, KCNC3, GJA1, SPG11, PROK2, SLC2A1, NIPBL, PDGFB, SCN1A, ADAR, AR, MLH1,
WDR81, ATXN2, COASY, RAD21, ACOX1, MID2, NDUFAF6, BBS2, BMP4, PMS2, ATRX, PGM3, AFG3L2, CCDC22, DLAT, SIGMAR1, GP1BB, SLC20A2, STUB1, GDF5, TBX4, ARL6, NSUN2, CRKL, A2ML1,
MMUT, FA2H, FLRT3, ATP10A, VCP, PCNA, MT-CO3, KCNQ2, MTPAP, SH2B1, SPR, SLC26A4, ERCC8, MSH2, FOXG1, NRAS, BRAF, SMS, PABPN1, BBS1, SLC16A2, PSEN1, GBA1, SPRY4, FKRP,
TMEM231, DDHD2, WFS1, SOS1, MT-CO1, GNAL, SYNJ1, FGF17, TACR3, TBX1, HBA2, HSD17B4, TNFSF4, SPART, C9orf72, GRN, COMT, TBXAS1, CPT1A, DARS2, SOD1, CYP7B1, MKS1, ELN, HPRT1,
NOTCH3, UBE3B, OCRL, KANSL1, VLDLR, LMNB1, NEXMIF, TPP1, CLN3, HS6ST1, HLA-DQB1, BAZ1B, GNAQ, MYOT, ALDH7A1, CACNA1A, SF3B4, AMER1, NF1, HEXB, NAA10, FGFR1, MAN2B1, PPM1B, CAMKMT,
EYA1, TTC19, FTL, AUH, RFC2, HDAC8, NDUFA2, TGM6, CHCHD10, LEMD3, GSS, GJB1, NPC2, B4GALNT1, BBS12, IL17RD, COX15, OCA2, GPC4, GNS, BCOR, JAK2, GTF2I, PANK2, STS,
RAI1, ARG1, NDUFA12, NOP56, PNKD, SCARB2, HLA-DRB1, ATP2B3, FGF14, NSMF, SPTBN2, DYM, SLITRK1, ATXN8OS, MT-TH, ALS2, NDUFAF2, COLQ, GABRD, TBX2, HTRA1, CHKB, PFN1, HCCS, MLX,
ADA2, SETX, MYH3, FBXO7, POLR3B, TRIM32, DUSP6, RPS6KA3, CYFIP1, FXN, NKX2-1, CTSH, SACS, IL12B, ANKRD11, MTO1, GAN, KCNQ3, ZEB2, SEC23A, ASPA, PRDM16, PIK3R1, EIF2B5, MKKS,
TTPA, RNASET2, ATXN8, MT-ND6, ATCAY, EDA, BBS5, SIM1, PAX1, CSF1R, ZC4H2, KCNJ10, NPC1, ATP1A3, POMT1, ASAH1, OPHN1, ADAMTS2, ZNF365, TGFB1, SHANK3, NDUFS8, SLC3A1, MAPT, OPTN,
SKI, CACNB4, SNRPN, STIM1, MSH6, SCN8A, BBS9, HNF1B, ATXN10, TBL2, ABCD1, MT-TW, P2RY11, SCN2A, FH, ITPR1, UBE2A, TOR1A, MT-TQ, CTSF, GPC3, SIL1, SMC1A, LARGE1, SRCAP,
BCR, ZDHHC9, CSTB, BEAN1, CYP27A1, MT-TF, GATA2, CTC1, AIFM1, KDM5C, POLR3A, POLG, RIT1, FUS, REEP1, ATP8A2, CASK, UPB1, VHL, MGME1, SLC52A2, B3GALNT2, ABHD12, CHRNA1, TPK1,
RUBCN, TBP, FOXRED1, DNAJC6, FKTN, CHMP2B, CC2D1A, UBE3A, CUL4B, NDUFS7, POMT2, PHYH, ZFYVE26, MED12, CHD7, MT-ND5, WWOX, PRKRA, TAT, GJC2, PLA2G6, SURF1, L1CAM, NDUFA9, MT-TS1,
GRM1, CDKL5, GTF2IRD1, POMGNT1, CLIP2, CHRNB1, TCF4, NEU1, MT-ND1, KCTD7, PIGV, STXBP1, FLII, ERLIN2, MARS2, PROKR2, ATXN7, OPA3, ADK, ATP1A2, POLR1D, CHMP1A, DCAF17, ARID1B, SATB2,
COX7B, HLA-B, HIRA, NDUFA10, LHX1, CA8, IFT27, ATXN1, GRIN2A, SEMA3A, ABCB7, MUSK, PRNP, WDR11, HSPG2, RTTN, PRICKLE2, PRPS1, ARX, POMK, DCX, KRAS, CISD2, KIF1C, TTC8,
FEZF1, BBS7, ARSA, BBS4
